# hexadecanal metabolic process (GO:0046458)

Organism: Homo sapiens
Source: miEAA, GO Annotations indirect mature

microRNAs (3):
- hsa-miR-7-5p
- hsa-miR-155-5p
- hsa-miR-193b-3p
